Relations of Homo sapiens CPSF7 in curated interaction databases, through Pathway Commons

CPSF7 interacts with AATF (BioGRID) [PMID 31363146]; ACTC1 (BioGRID) [PMID 30890647]; ALG13 (BioGRID) [PMID 29395067, 34133714]; ANLN (BioGRID) [PMID 31586073, 33961781]; APBB1 (BioGRID) [PMID 16055720]; AR (BioGRID) [PMID 32814769, 33640491, 35785414]; ARHGAP18 (BioGRID) [PMID 35271311]; ARMC7 (IntAct/BioGRID) [PMID 25416956, 32296183]; ATXN1 (IntAct/BioGRID/HPRD) [PMID 16713569, 32814053]; ATXN2L (BioGRID) [PMID 24981860]; B9D2 (IntAct/BioGRID) [PMID 26638075]; BAG4 (BioGRID) [PMID 34133714]; BAP1 (BioGRID) [PMID 35446349]; BCAS2 (BioGRID) [PMID 34133714]; BCHE (IntAct/BioGRID) [PMID 28514442]; BIRC3 (BioGRID) [PMID 30948266]; BMI1 (IntAct/BioGRID) [PMID 34316702]; BRD4 (BioGRID) [PMID 31239290, 32416067, 35987950]; BRINP1 (IntAct/BioGRID) [PMID 26496610]; BTRC (BioGRID) [PMID 36199071]; C1orf35 (BioGRID) [PMID 24981860]; C8orf82 (BioGRID) [PMID 32877691]; CAPRIN1 (BioGRID) [PMID 35831314]; CATSPER1 (IntAct/BioGRID) [PMID 32296183]; CBX4 (BioGRID) [PMID 24981860].
CPSF7 interacts with CCDC93 (IntAct/BioGRID) [PMID 26496610]; CCNF (BioGRID) [PMID 36114006]; CCNQ (BioGRID) [PMID 26186194]; CCNT1 (IntAct/BioGRID) [PMID 24981860]; CD2BP2 (BioGRID) [PMID 34133714]; CDC5L (IntAct/BioGRID) [PMID 20467437]; CDK9 (BioGRID) [PMID 24981860]; CELF1 (BioGRID) [PMID 29395067]; CEP135 (IntAct) [PMID 35709258]; CEP55 (BioGRID) [PMID 34133714]; CFAP206 (IntAct/BioGRID) [PMID 32296183]; CHMP4B (BioGRID) [PMID 31586073]; CHMP4C (BioGRID) [PMID 31586073]; CIT (BioGRID) [PMID 31586073]; CKAP4 (BioGRID) [PMID 24981860]; CLK2 (IntAct/BioGRID) [PMID 25416956, 34133714]; CLP1 (BioGRID) [PMID 11060040]; CLTA (BioGRID) [PMID 35271311]; CLTC (IntAct/BioGRID) [PMID 26496610]; CPNE2 (BioGRID) [PMID 35831314]; CPSF1 (BioGRID) [PMID 29395067]; CPSF3 (BioGRID) [PMID 35831314]; CPSF6 (IntAct/BioGRID) [PMID 22939629, 24981860, 26496610, 28514442, 33961781, 35271311 and 1 more]; CSNK1D (BioGRID) [PMID 24981860]; CSNK1E (BioGRID) [PMID 24981860].
CPSF7 interacts with CSNK2A1 (IntAct/BioGRID) [PMID 22113938]; CTBP1 (BioGRID) [PMID 34133714]; CTNNB1 (BioGRID) [PMID 27684187]; CTTN (BioGRID) [PMID 24981860, 34133714]; CUL4B (BioGRID) [PMID 28225217]; CUL7 (BioGRID) [PMID 24711643]; DAB2 (BioGRID) [PMID 22323290]; DAZAP1 (HPRD) [PMID 16055720]; DAZL (BioGRID) [PMID 29395067]; DCAF13 (BioGRID) [PMID 24981860]; DDRGK1 (BioGRID) [PMID 32807901]; DDX20 (IntAct/BioGRID) [PMID 28514442]; DDX42 (BioGRID) [PMID 24981860]; DDX56 (BioGRID) [PMID 24981860]; DHX16 (BioGRID) [PMID 35831314]; DHX40 (BioGRID) [PMID 34079125]; DISC1 (IntAct/BioGRID) [PMID 29961565]; DMRTB1 (BioGRID) [PMID 34133714]; DOT1L (BioGRID) [PMID 35850772]; DPF2 (BioGRID) [PMID 28533407]; DTX2 (BioGRID) [PMID 35198878]; DVL2 (IntAct/BioGRID/HPRD) [PMID 16189514]; ECT2 (BioGRID) [PMID 31586073]; EED (BioGRID) [PMID 24457600]; EIF4ENIF1 (BioGRID) [PMID 34133714].
CPSF7 interacts with EIF5A (BioGRID) [PMID 24981860]; ELAVL1 (BioGRID) [PMID 29395067]; EMC2 (BioGRID) [PMID 33961781]; ENO1 (BioGRID) [PMID 22658674]; EP300 (BioGRID) [PMID 33742100]; EPB41L2 (BioGRID) [PMID 24981860]; EPB41L5 (BioGRID) [PMID 33961781]; EPM2AIP1 (IntAct/BioGRID) [PMID 25416956]; ERCC3 (BioGRID) [PMID 35831314]; ERGIC3 (BioGRID) [PMID 22939629]; ESR1 (BioGRID) [PMID 23403292]; ESR2 (BioGRID) [PMID 29509190]; ESS2 (BioGRID) [PMID 34133714]; EWSR1 (IntAct/BioGRID/HPRD) [PMID 16055720, 16189514, 24999758]; EXOSC1 (BioGRID) [PMID 34133714]; EXOSC5 (BioGRID) [PMID 34133714]; EXOSC8 (BioGRID) [PMID 34133714]; EZH2 (BioGRID) [PMID 24457600]; FAM76B (BioGRID) [PMID 24981860]; FBXO32 (BioGRID) [PMID 33462405]; FEM1A (BioGRID) [PMID 33961781]; FIP1L1 (BioGRID) [PMID 24981860]; FN1 (IntAct/BioGRID) [PMID 19738201]; FOXA1 (BioGRID) [PMID 27926873]; FUBP3 (BioGRID) [PMID 29395067].
CPSF7 interacts with FXR2 (BioGRID) [PMID 24778252, 33961781]; FZR1 (BioGRID) [PMID 33306668]; G3BP1 (BioGRID) [PMID 26777405]; GAK (IntAct/BioGRID) [PMID 26496610]; GAS8 (IntAct/BioGRID) [PMID 32296183]; GATA1 (IntAct/BioGRID) [PMID 35140242]; GATA3 (IntAct/BioGRID) [PMID 35140242]; GCC1 (IntAct/BioGRID/HPRD) [PMID 16189514]; GLUD1 (BioGRID) [PMID 24981860]; GRB2 (IntAct/BioGRID) [PMID 32296183]; GTSE1 (BioGRID) [PMID 34133714]; GUCD1 (IntAct/BioGRID) [PMID 32296183]; H4C1 (BioGRID) [PMID 30804502]; H4C11 (BioGRID) [PMID 30804502]; H4C12 (BioGRID) [PMID 30804502]; H4C13 (BioGRID) [PMID 30804502]; H4C14 (BioGRID) [PMID 30804502]; H4C15 (BioGRID) [PMID 30804502]; H4C16 (BioGRID) [PMID 30804502]; H4C2 (BioGRID) [PMID 30804502]; H4C3 (BioGRID) [PMID 30804502]; H4C4 (BioGRID) [PMID 30804502]; H4C5 (BioGRID) [PMID 30804502]; H4C6 (BioGRID) [PMID 30804502]; H4C8 (BioGRID) [PMID 30804502].
CPSF7 interacts with H4C9 (BioGRID) [PMID 30804502]; HDAC2 (BioGRID) [PMID 30737378]; HDLBP (BioGRID) [PMID 36244648]; HEXIM1 (IntAct/BioGRID) [PMID 24981860]; HINT1 (IntAct/BioGRID) [PMID 32296183]; HNRNPA1 (BioGRID) [PMID 22939629, 34079125]; HNRNPA2B1 (BioGRID) [PMID 35271311]; HNRNPF (IntAct/BioGRID) [PMID 32296183]; HOXA5 (BioGRID) [PMID 24981860]; HSPA1A (BioGRID) [PMID 32687490]; HSPA1B (BioGRID) [PMID 32687490]; HSPA7 (BioGRID) [PMID 32687490]; HSPA8 (BioGRID) [PMID 27684187]; ITCH (BioGRID/HPRD) [PMID 16055720]; ITGA4 (BioGRID) [PMID 22623428]; JMJD6 (IntAct/BioGRID) [PMID 28514442, 33961781]; JUN (IntAct) [PMID 25609649]; KCMF1 (BioGRID) [PMID 33961781]; KHDRBS3 (BioGRID) [PMID 34133714]; KHSRP (BioGRID) [PMID 26344197]; KIF14 (BioGRID) [PMID 31586073]; KRT31 (BioGRID) [PMID 34133714]; LENG1 (BioGRID) [PMID 34133714]; LENG8 (IntAct/BioGRID) [PMID 32296183]; LMNB1 (BioGRID) [PMID 35271311].
CPSF7 interacts with LNX1 (IntAct/BioGRID) [PMID 32296183]; LRPAP1 (BioGRID) [PMID 24981860]; LRRK2 (IntAct) [PMID 31046837]; LSM5 (BioGRID) [PMID 34133714]; LUC7L (BioGRID) [PMID 26186194]; LYAR (BioGRID) [PMID 24981860]; MAGOH (BioGRID) [PMID 34133714]; MAPT (IntAct/BioGRID) [PMID 35063084, 36634849]; MCM2 (BioGRID) [PMID 22939629]; MECP2 (BioGRID) [PMID 24981860]; MED20 (IntAct/BioGRID) [PMID 25281560]; MED23 (IntAct/BioGRID) [PMID 25281560]; MED4 (IntAct/BioGRID) [PMID 25281560]; MEPCE (BioGRID) [PMID 24981860]; METTL17 (BioGRID) [PMID 24981860]; MFAP1 (BioGRID) [PMID 24981860]; MICU2 (BioGRID) [PMID 33961781]; MIR1-1 (BioGRID) [PMID 28431233]; MIR1-2 (BioGRID) [PMID 28431233]; MIR10B (BioGRID) [PMID 28431233]; MIR128-2 (BioGRID) [PMID 28431233]; MIR141 (BioGRID) [PMID 28431233]; MIR155 (BioGRID) [PMID 28431233]; MIR16-1 (BioGRID) [PMID 28431233]; MIR17 (BioGRID) [PMID 28431233].
CPSF7 interacts with MIR18B (BioGRID) [PMID 28431233]; MIR199A1 (BioGRID) [PMID 28431233]; MIR19A (BioGRID) [PMID 28431233]; MIR19B1 (BioGRID) [PMID 28431233]; MIR25 (BioGRID) [PMID 28431233]; MIR29C (BioGRID) [PMID 28431233]; MIR34B (BioGRID) [PMID 28431233]; MIR9-2 (BioGRID) [PMID 28431233]; MIR93 (BioGRID) [PMID 28431233]; MIRLET7B (BioGRID) [PMID 28431233]; MORF4L2 (BioGRID) [PMID 35831314]; MOV10 (BioGRID) [PMID 22658674]; MRE11 (BioGRID) [PMID 35831314]; MREG (BioGRID) [PMID 34133714]; MRPS31 (BioGRID) [PMID 22939629]; MYC (BioGRID) [PMID 36424410]; MYCN (BioGRID) [PMID 35013218]; NBEAL2 (IntAct) [PMID 29187380]; NCK2 (IntAct/BioGRID/HPRD) [PMID 16189514, 25416956, 32296183]; NDC80 (IntAct/BioGRID) [PMID 24981860]; NDN (BioGRID) [PMID 32529326]; NDUFS2 (BioGRID) [PMID 22939629]; NIP7 (BioGRID) [PMID 34133714]; NONO (BioGRID) [PMID 24981860]; NR4A1 (BioGRID) [PMID 33087562].
CPSF7 interacts with NSRP1 (BioGRID) [PMID 24981860]; NTRK1 (BioGRID) [PMID 25921289]; NUDT21 (IntAct/BioGRID/HPRD) [PMID 16189514, 24981860, 25416956, 26344197, 26496610, 32296183 and 1 more]; NUFIP2 (BioGRID) [PMID 24981860]; NUP133 (BioGRID) [PMID 22939629]; NUP35 (BioGRID) [PMID 32344865]; NUSAP1 (BioGRID) [PMID 24981860]; NXF1 (BioGRID) [PMID 22658674, 29395067, 34133714]; OBSL1 (BioGRID) [PMID 24711643]; OGDH (BioGRID) [PMID 22939629]; OGT (BioGRID) [PMID 32994395]; P4HA1 (BioGRID) [PMID 33961781]; PABPC1 (HPRD) [PMID 16055720]; PABPN1 (BioGRID) [PMID 35831314]; PATZ1 (IntAct/BioGRID) [PMID 32296183]; PCBP1 (BioGRID) [PMID 27684187]; PCED1A (BioGRID) [PMID 33961781]; PCF11 (BioGRID) [PMID 35831314]; PDHA1 (IntAct/BioGRID) [PMID 29128334]; PFKFB2 (IntAct/BioGRID) [PMID 26496610]; PID1 (IntAct/BioGRID) [PMID 32296183]; PIP4K2A (BioGRID) [PMID 24981860]; PLEKHA4 (BioGRID) [PMID 31091453]; POP1 (BioGRID) [PMID 24981860]; PPAT (BioGRID) [PMID 35831314].
CPSF7 interacts with PPIL4 (BioGRID) [PMID 24981860]; PPM1A (BioGRID) [PMID 35831314]; PPP1R10 (BioGRID) [PMID 24981860]; PQBP1 (BioGRID) [PMID 34133714]; PRKAA2 (IntAct/BioGRID) [PMID 32296183]; PRKN (BioGRID) [PMID 35256949]; PRMT1 (BioGRID) [PMID 34728620]; PRMT2 (IntAct/BioGRID/HPRD) [PMID 16189514]; PRP4K (BioGRID) [PMID 24981860]; PRPF38A (BioGRID) [PMID 24981860]; PRPF40A (BioGRID) [PMID 24981860]; PRPF6 (BioGRID) [PMID 34133714]; PSME3 (BioGRID) [PMID 35831314]; PSME3IP1 (BioGRID) [PMID 26186194]; PSPC1 (BioGRID) [PMID 24981860]; PTBP1 (BioGRID) [PMID 35831314]; QKI (BioGRID) [PMID 34133714]; QPRT (BioGRID) [PMID 33961781]; RACK1 (BioGRID) [PMID 34133714]; RAD18 (BioGRID) [PMID 31076518]; RAF1 (BioGRID) [PMID 36244648]; RBFOX2 (BioGRID) [PMID 34133714]; RBM10 (IntAct/BioGRID) [PMID 26871637, 32296183]; RBM14 (BioGRID) [PMID 35271311]; RBM25 (BioGRID) [PMID 24981860].
CPSF7 interacts with RBM7 (BioGRID) [PMID 34133714]; RBMX (BioGRID) [PMID 35831314]; RBPMS (BioGRID) [PMID 34133714]; RCL1 (BioGRID) [PMID 24981860]; RHOBTB1 (BioGRID) [PMID 31871319]; RIOK1 (BioGRID) [PMID 21081503]; RNF4 (BioGRID) [PMID 29180619]; RNPS1 (IntAct/BioGRID) [PMID 26496610]; RPA1 (BioGRID) [PMID 24332808]; RPA2 (BioGRID) [PMID 24332808]; RPA3 (BioGRID) [PMID 24332808]; RPL23A (BioGRID) [PMID 24981860]; RPL9 (BioGRID) [PMID 35831314]; RPL9P7 (BioGRID) [PMID 35831314]; RPL9P8 (BioGRID) [PMID 35831314]; RPS19 (BioGRID) [PMID 22939629, 24981860]; RPSA (BioGRID) [PMID 24981860]; RRP1B (IntAct) [PMID 20926688]; RUNX1T1 (IntAct/BioGRID) [PMID 25416956, 32296183]; RYBP (IntAct) [PMID 34316702]; SART1 (BioGRID) [PMID 24981860]; SEC16A (IntAct/BioGRID) [PMID 26496610]; SEC23B (IntAct/BioGRID) [PMID 25416956]; SERBP1 (BioGRID) [PMID 33961781]; SF1 (BioGRID/HPRD) [PMID 16055720, 34133714].
CPSF7 interacts with SF3B4 (BioGRID) [PMID 24981860, 34133714]; SFPQ (BioGRID) [PMID 24981860, 34133714, 35831314]; SHMT2 (BioGRID) [PMID 22658674]; SKA3 (BioGRID) [PMID 33106477]; SLAIN1 (BioGRID) [PMID 34133714]; SMAD2 (IntAct/BioGRID) [PMID 18729074]; SMAD3 (IntAct/BioGRID) [PMID 25416956, 25910212, 31515488]; SMARCE1 (HPRD) [PMID 16055720]; SNAI1 (BioGRID) [PMID 29331416]; SNRNP25 (IntAct/BioGRID) [PMID 25416956, 32296183]; SNRNP40 (BioGRID) [PMID 37689310]; SNRNP70 (BioGRID) [PMID 29802200]; SNRPA (BioGRID) [PMID 35271311]; SNRPB (BioGRID) [PMID 35271311]; SNRPC (BioGRID) [PMID 34133714]; SNRPF (BioGRID) [PMID 34133714]; SNW1 (IntAct/BioGRID) [PMID 20467437, 34133714]; SNX18 (IntAct/BioGRID) [PMID 32296183]; SOD1 (IntAct/BioGRID) [PMID 29128334]; SORBS3 (IntAct/BioGRID/HPRD) [PMID 16189514]; SP100 (IntAct/BioGRID) [PMID 24981860]; SP7 (IntAct/BioGRID) [PMID 35140242]; SPART (HPRD) [PMID 16055720]; SPG21 (IntAct/BioGRID) [PMID 32296183]; SRPK2 (BioGRID) [PMID 26167880, 34133714].
CPSF7 interacts with SRSF1 (BioGRID) [PMID 34133714]; SRSF4 (BioGRID) [PMID 34133714]; SSX1 (BioGRID) [PMID 33961781]; STAU1 (BioGRID) [PMID 23125841, 30948266]; STIP1 (BioGRID) [PMID 33239621]; SUMO2 (BioGRID) [PMID 32786267]; SUPT5H (BioGRID) [PMID 34133714]; SUZ12 (BioGRID) [PMID 24457600]; TACO1 (BioGRID) [PMID 24981860]; TAF2 (BioGRID) [PMID 24981860]; TEX19 (BioGRID) [PMID 33961781]; TFIP11 (BioGRID) [PMID 34133714]; TIPARP (BioGRID) [PMID 35439318]; TJP1 (BioGRID) [PMID 35831314]; TLE3 (BioGRID) [PMID 37689310]; TLE5 (IntAct/BioGRID) [PMID 25416956, 32296183]; TMA16 (BioGRID) [PMID 24981860]; TNIP2 (BioGRID) [PMID 27609421]; TNRC6A (BioGRID) [PMID 28813667]; TNS2 (IntAct/BioGRID) [PMID 32296183]; TOP1 (BioGRID) [PMID 24981860, 35271311]; TOX4 (BioGRID) [PMID 24981860]; TP53BP1 (IntAct/BioGRID) [PMID 29656893]; TPM2 (BioGRID) [PMID 22939629]; TRIM31 (BioGRID) [PMID 34650049].
CPSF7 interacts with TRIM50 (BioGRID) [PMID 28431233]; TRIM67 (BioGRID) [PMID 36215168]; TSG101 (BioGRID) [PMID 19542561]; TUT4 (BioGRID) [PMID 34133714]; TXNL4A (BioGRID) [PMID 34133714]; U2AF2 (IntAct/BioGRID/HPRD) [PMID 17024186, 35831314]; UBAP2 (HPRD) [PMID 16055720]; UBAP2L (BioGRID/HPRD) [PMID 16055720, 22939629]; UBE2O (BioGRID) [PMID 36273042]; UFL1 (BioGRID) [PMID 32807901]; UNKL (BioGRID) [PMID 34133714]; VCAM1 (IntAct/BioGRID) [PMID 19738201, 22623428]; WBP4 (IntAct/BioGRID) [PMID 16055720, 34133714]; WDR5 (BioGRID) [PMID 33022573]; WDR76 (BioGRID) [PMID 31353912]; WDR82 (BioGRID) [PMID 24981860]; WIF1 (BioGRID) [PMID 33961781]; WWOX (IntAct/BioGRID) [PMID 16055720, 24550385]; WWP1 (BioGRID) [PMID 35264565]; WWP2 (IntAct/BioGRID) [PMID 26496610, 31048545]; YAP1 (BioGRID) [PMID 30472188]; YTHDF1 (BioGRID) [PMID 34133714]; YTHDF3 (BioGRID) [PMID 34133714]; YY1 (BioGRID) [PMID 24981860]; ZNF766 (IntAct/BioGRID) [PMID 26496610].
CPSF7 interacts with ZRANB1 (BioGRID) [PMID 35944360].
CPSF7 is in a complex with CAPRIN1 (CORUM) [PMID 11060040]; CLP1 (CORUM) [PMID 11060040]; CPSF3 (CORUM) [PMID 11060040]; CPSF6 (CORUM) [PMID 11060040]; DHX16 (CORUM) [PMID 11060040]; ERCC3 (CORUM) [PMID 11060040]; GTF2H4 (CORUM) [PMID 11060040]; MRE11 (CORUM) [PMID 11060040]; NUDT21 (IntAct/CORUM) [PMID 11060040, 14681455, 18445629, 20695905, 21295486]; PCF11 (CORUM) [PMID 11060040]; PTBP1 (CORUM) [PMID 11060040]; SFPQ (CORUM) [PMID 11060040]; TJP1 (CORUM) [PMID 11060040]; U2AF1 (CORUM) [PMID 11060040]; U2AF2 (CORUM) [PMID 11060040].